siderophore transport
Homo sapiens, Gene Ontology annotations

The directed movement of siderophores, low molecular weight Fe(III)-chelating substances, into, out of or within a cell, or between cells, by means of some agent such as a transporter or pore.

Identifier: GO:0015891
Synonyms: iron-siderophore transport; siderophore-iron transport
Parent terms: is a iron coordination entity transport
Aspect: biological process
Evidence codes: IEA electronic annotation; ISS sequence or structural similarity

Genes annotated directly (2):
- LCN2 (lipocalin 2): involved in, ISS; IEA
- SLC22A17 (solute carrier family 22 member 17): involved in, ISS
